abnormal Bruch membrane morphology
Mus musculus, Mouse Genome Informatics, Mammalian Phenotype annotations of single-gene genotypes

any structural anomaly of the transparent, nearly structureless inner layer of the choroid in contact with the pigmented layer of the retina

Identifier: MP:0005239
Synonyms: basal lamina of the choroid abnormalities; basal layer of the choroid abnormalities; Bruch's membrane abnormalities; Henle membrane abnormalities; lamina basalis choroidae abnormalities; lamina vitrea abnormalities
Parent terms: is a abnormal optic choroid morphology

Genes whose perturbation gives this phenotype (15):
- Abca4 (ATP-binding cassette, sub-family A member 4): Abca4<tm1Ght>/Abca4<tm1Ght> PMID:10412977
- Efemp1 (epidermal growth factor-containing fibulin-like extracellular matrix protein 1): Efemp1<tm1Lmar>/Efemp1<tm1Lmar> PMID:17664227; Efemp1<tm1Lmar>/Efemp1<+> PMID:17664227
- Cfh (complement component factor h): Cfh<tm1Mbo>/Cfh<tm1Mbo> PMID:17921253
- Abcc6 (ATP-binding cassette, sub-family C member 6): Abcc6<tm1Aabb>/Abcc6<tm1Aabb> PMID:15888484
- Timp3 (tissue inhibitor of metalloproteinase 3): Timp3<tm1Web>/Timp3<+> PMID:12147610; Timp3<tm1Web>/Timp3<tm1Web> PMID:12147610
- Ccr2 (C-C motif chemokine receptor 2): Ccr2<tm1Mae>/Ccr2<tm1Mae> PMID:14566334
- tmgc29: tmgc29/tmgc29
- tmgc22: tmgc22/tmgc22
- Apoe (apolipoprotein E): Apoe<tm1(APOE*2)Mae>/Apoe<tm1(APOE*2)Mae> PMID:16079201; Apoe<tm3(APOE*4)Mae>/Apoe<tm3(APOE*4)Mae> PMID:16079201
- Ppargc1a (peroxisome proliferative activated receptor, gamma, coactivator 1 alpha): Ppargc1a<tm1Brsp>/Ppargc1a<+> PMID:29925537
- Ccl2 (C-C motif chemokine ligand 2): Ccl2<tm1Rol>/Ccl2<tm1Rol> PMID:14566334
- Cd46 (CD46 antigen, complement regulatory protein): Cd46<tm1Atk>/Cd46<tm1Atk> PMID:27295359
- tmgc25: tmgc25/tmgc25
- C1qtnf5 (C1q and tumor necrosis factor related protein 5): C1qtnf5<tm1.1Itl>/C1qtnf5<+> PMID:21349921
- Ldlr (low density lipoprotein receptor): Ldlr<tm1Her>/Ldlr<tm1Her> PMID:18172117
